Artery - Tibial Male 50-59
Homo sapiens, Enrichr library GTEx Tissues V8 2023

Set type: genes expressed above or below average in a tissue or tissue sample
Resource: https://gtexportal.org/home/

Up-regulated or higher (100):
- ACAN (aggrecan)
- ACTA2 (actin alpha 2, smooth muscle)
- ACTN4 (actinin alpha 4)
- ADARB1 (adenosine deaminase RNA specific B1)
- ADIRF (adipogenesis regulatory factor)
- AEBP1 (AE binding protein 1)
- ALDH1B1 (aldehyde dehydrogenase 1 family member B1)
- AMIGO2 (adhesion molecule with Ig like domain 2)
- ARHGEF17 (Rho guanine nucleotide exchange factor 17)
- ARHGEF39 (Rho guanine nucleotide exchange factor 39)
- BCAM (basal cell adhesion molecule (Lutheran blood group))
- C11orf96 (chromosome 11 open reading frame 96)
- C12orf75 (chromosome 12 open reading frame 75)
- CCDC3 (coiled-coil domain containing 3)
- CDH6 (cadherin 6)
- CHSY3 (chondroitin sulfate synthase 3)
- CLIC4 (CLIC family member 4)
- CNTN4 (contactin 4)
- COL14A1 (collagen type XIV alpha 1 chain)
- COL18A1 (collagen type XVIII alpha 1 chain)
- COMP (cartilage oligomeric matrix protein)
- CPED1 (cadherin like and PC-esterase domain containing 1)
- CRLF1 (cytokine receptor like factor 1)
- CSPG4 (chondroitin sulfate proteoglycan 4)
- CSRP2 (cysteine and glycine rich protein 2)
- DACT3 (dishevelled binding antagonist of beta catenin 3)
- DSTN (destrin, actin depolymerizing factor)
- EFHD1 (EF-hand domain family member D1)
- ENAH (ENAH actin regulator)
- FBLIM1 (filamin binding LIM protein 1)
- FHL5 (four and a half LIM domains 5)
- FLNA (filamin A)
- FOXC1 (forkhead box C1)
- FOXC2 (forkhead box C2)
- FOXL1 (forkhead box L1)
- FRY (FRY microtubule binding protein)
- GPR20 (G protein-coupled receptor 20)
- HEY2 (hes related family bHLH transcription factor with YRPW motif 2)
- HSPG2 (heparan sulfate proteoglycan 2)
- HTR1B (5-hydroxytryptamine receptor 1B)
- ID2 (inhibitor of DNA binding 2)
- IGFBP7 (insulin like growth factor binding protein 7)
- IGFBPL1 (insulin like growth factor binding protein like 1)
- ITGA5 (integrin subunit alpha 5)
- JAG1 (jagged canonical Notch ligand 1)
- JAK2 (Janus kinase 2)
- KCNA5 (potassium voltage-gated channel subfamily A member 5)
- KCNAB1 (potassium voltage-gated channel subfamily A regulatory beta subunit 1)
- KCTD10 (potassium channel tetramerization domain containing 10)
- KLHL26 (kelch like family member 26)
- LMOD1 (leiomodin 1)
- LPP (LIM domain containing preferred translocation partner in lipoma)
- MCAM (melanoma cell adhesion molecule)
- MSRB3 (methionine sulfoxide reductase B3)
- MUSTN1 (musculoskeletal, embryonic nuclear protein 1)
- MYL9 (myosin light chain 9)
- MYO1D (myosin ID)
- NKD1 (NKD inhibitor of Wnt signaling pathway 1)
- NOTCH3 (notch receptor 3)
- NTF3 (neurotrophin 3)
- NTRK3 (neurotrophic receptor tyrosine kinase 3)
- P2RX1 (purinergic receptor P2X 1)
- PDK3 (pyruvate dehydrogenase kinase 3)
- PLEKHG3 (pleckstrin homology and RhoGEF domain containing G3)
- PLS3 (plastin 3)
- PMEPA1 (prostate transmembrane protein, androgen induced 1)
- PPP1R14A (protein phosphatase 1 regulatory inhibitor subunit 14A)
- PRELP (proline and arginine rich end leucine rich repeat protein)
- PRKG1 (protein kinase cGMP-dependent 1)
- RASL12 (RAS like family 12)
- RASSF3 (Ras association domain family member 3)
- RCAN2 (regulator of calcineurin 2)
- RERGL (RERG like)
- RHOB (ras homolog family member B)
- RNF180 (ring finger protein 180)
- ROCK1 (Rho associated coiled-coil containing protein kinase 1)
- ROR1 (ROR family WNT receptor 1)
- RRAS (RAS related)
- RSU1 (Ras suppressor protein 1)
- SDK1 (sidekick cell adhesion molecule 1)
- SFRP2 (secreted frizzled related protein 2)
- SH3BGRL (SH3 domain binding glutamate rich protein like)
- SMAD7 (SMAD family member 7)
- SMIM10 (small integral membrane protein 10)
- SORBS2 (sorbin and SH3 domain containing 2)
- SPEG (striated muscle enriched protein kinase)
- SUSD5 (sushi domain containing 5)
- TAGLN (transgelin)
- TASP1 (taspase 1)
- TBX18 (T-box transcription factor 18)
- TBXA2R (thromboxane A2 receptor)
- TGM2 (transglutaminase 2)
- TLN1 (talin 1)
- TMEM181 (transmembrane protein 181)
- TMEM47 (transmembrane protein 47)
- TNS1 (tensin 1)
- TRABD2B (TraB domain containing 2B)
- USP35 (ubiquitin specific peptidase 35)
- WTIP (WT1 interacting protein)
- ZFHX3 (zinc finger homeobox 3)
